glial cell migration
Drosophila melanogaster, Gene Ontology annotations

The orderly movement of a glial cell, non-neuronal cells that provide support and nutrition, maintain homeostasis, form myelin, and participate in signal transmission in the nervous system.

Identifier: GO:0008347
Synonyms: glia cell migration
Parent terms: is a cell migration; part of gliogenesis
Child terms with annotated genes: astrocyte cell migration (1)
Aspect: biological process
Evidence codes: IEA electronic annotation; IGI genetic interaction; IMP mutant phenotype

Genes annotated directly (34):
- bnl (branchless): involved in, IMP PMID:22384378
- btl (breathless): involved in, IMP PMID:1325393; IMP PMID:22384378; IEA
- crn (crooked neck): involved in, IMP PMID:17178401
- CSN5 (COP9 signalosome subunit 5): involved in, IMP PMID:11779478
- Delta (delta): involved in, IMP PMID:17157832
- ey (eyeless): involved in, IMP PMID:11804568
- fra (frazzled): involved in, IMP PMID:20223758
- fzr (fizzy-related): involved in, IMP PMID:20890296
- gish (gilgamesh): involved in, IMP PMID:11804568
- hh (hedgehog): involved in, IMP PMID:11804568
- how (held out wings): involved in, IMP PMID:17178401
- htl (heartless): involved in, IMP PMID:9187139; IEA
- jing (jing): involved in, IMP PMID:16648585
- kuz (kuzbanian): involved in, IMP PMID:17157832
- N (Notch): involved in, IMP PMID:17157832; IEA
- nej (nejire): involved in, IMP PMID:21213301
- NetA (Netrin-A): involved in, IMP PMID:20223758; IEA
- NetB (Netrin-B): involved in, IMP PMID:20223758; IEA
- not (non-stop): involved in, IMP PMID:11182084
- numb (numb): involved in, IMP PMID:17157832
- Pvf1 (PDGF- and VEGF-related factor 1): involved in, IMP PMID:18000865
- Pvf2 (PDGF- and VEGF-related factor 2): involved in, IGI with Pvf3 PMID:18000865
- Pvf3 (PDGF- and VEGF-related factor 3): involved in, IGI with Pvf2 PMID:18000865
- Pvr (PDGF- and VEGF-receptor related): involved in, IMP PMID:18000865; IGI with Tsp2A PMID:26224160
- pyr (pyramus): involved in, IMP PMID:19597479
- Rac1 (Rac1): involved in, IMP PMID:12642488
- Rho1 (Rho1): involved in, IMP PMID:12642488
- sli (slit): involved in, IMP PMID:2176636; IEA
- so (sine oculis): involved in, IMP PMID:11804568
- spin (spinster): involved in, IMP PMID:21562262
- tgo (tango): involved in, IMP PMID:21213301
- Tsp2A (Tetraspanin 2A): involved in, IGI with Pvr PMID:26224160
- unc-5 (unc-5): involved in, IMP PMID:12765609; IMP PMID:20223758
- XNP (XNP): involved in, IMP PMID:16648585

Further genes annotated to more specific terms (1):
orion
